Organism: Homo sapiens
Source: DSigDB
Evidence: kinase inhibitor profiling, Roche panel

Targets (1):
- CHEK1 (checkpoint kinase 1): Ki 3.16228 nM

Compound: Kinome_2096
